Organism: Homo sapiens
Source: Probes & Drugs

Targets (4):
- LMNA (lamin A/C): biochemical pActivity 5.35
- SMN1 (survival of motor neuron 1, telomeric): biochemical pActivity 5.25
- AMPC: biochemical pActivity 5.1
- HTT (huntingtin): biochemical pActivity 5.65

Compound: PD226487
